Organism: Homo sapiens
Source: Enrichr library DisGeNET
Set type: genes associated with a disease
Resource: https://www.disgenet.org

Genes (338):
ABCA1, ABCA3, ABCF1, ACE, ACE2, ACKR3, ADA, ADAM17, ADAM8, ADORA2A, ADORA2B, ADORA3, AGER, AGT, AHR, AHSA1, AIMP2, AKR1B1, AKT2, ALDH7A1, ALOX12, ALOX15, ALOX5, ANXA5, AOC2,
AOC3, APC, APEX1, APOA1, APRT, ARHGEF2, ARHGEF5, ARHGEF7, ASCC1, ATF3, ATG7, ATM, ATP12A, ATP4A, BLNK, BMP4, BUD23, C3AR1, C5AR1, CADM1, CARD11, CASP1, CAV1, CCL11, CCL13,
CCL17, CCL18, CCL19, CCL2, CCL20, CCL22, CCL24, CCL26, CCL3, CCL4, CCL7, CCL8, CCR1, CCR2, CCR3, CCR6, CCR8, CCR9, CD14, CD2, CD274, CD40, CD40LG, CD44, CEL,
CEMIP, CFHR1, CFTR, CHIA, CHUK, CLEC6A, CLOCK, COPD, CREBBP, CRK, CRLF2, CRP, CSF2, CTSG, CX3CL1, CXCL1, CXCL10, CXCL12, CXCL13, CXCL2, CXCL5, CXCL8, CXCL9, CXCR2, CXCR3,
CXCR4, CYBB, DECR1, DGCR8, DNAH8, ECE1, ELANE, ELN, ENTPD1, EPG5, ESAM, ETS2, F2R, F2RL1, FABP5, FCGR1A, FCGR2B, FCGR2C, FCGR3A, FCGR3B, FER, FEV, FOS, FOSB, FOSL1,
FOXF1, FOXM1, FOXO3, FOXP3, FST, FXN, GABPA, GATA3, GCLC, GCLM, GDF15, GEMIN4, GNE, GPRC5A, GPT, GRAP2, GSTM1, GZMB, HAVCR1, HIF1A, HLA-DRB1, HMGB1, HMOX1, HP, HPGDS,
HSPA1A, HSPA1B, HSPA4, HSPB1, HSPB2, HSPB3, ICAM1, ICOS, ICOSLG, IFNG, IGF1, IGF2R, IL10, IL13, IL15, IL17A, IL17D, IL18, IL1A, IL1B, IL1R1, IL1R2, IL22, IL25, IL27,
IL2RA, IL2RB, IL33, IL4, IL5, IL5RA, IL6, IL6ST, IL9, IRAK3, ISG20, ITCH, ITGA5, ITGAV, ITGAX, ITGB2, ITGB6, JUN, JUNB, JUND, KLF4, LCLAT1, LGALS9, LIG4, LIN28B,
LOC102723996, LPAR2, LRPPRC, LSP1, LTB4R, LY96, MAPK1, MAPK14, MAPK3, MAPK8, MCAM, MCL1, MICE, MIF, MIP, MIR127, MMP8, MMP9, MOK, MPO, MRC1, MT-CO1, MT-CO2, MTHFR, MTOR,
MUC5AC, MYD88, MYDGF, MYLK, NBR1, NELFCD, NEO1, NFATC2, NFE2L2, NFKB1, NINJ1, NKX2-1, NLRC4, NLRP3, NOS3, NR1I2, NR3C1, OSM, PARP1, PARP9, PDCD1, PDE4A, PDE7A, PEBP1, PF4,
PGF, PHLPP2, PIAS1, PIK3CG, PIN1, PLA2G1B, PLA2G4A, PLF, PLXNC1, POLDIP2, POMC, PPARG, PR@, PRKCZ, PRMT1, PTAFR, PTGDR2, PTGDS, PTGS1, PTGS2, PWAR1, RAD51, RAP1B, RBM45, RETNLB,
RNASE3, RNF19A, ROS1, RPS19, S100A1, S100A12, S100A9, S100B, S1PR1, SARS1, SCAF11, SCGB1A1, SCGB3A2, SELL, SEMA4A, SEMA7A, SERPINE1, SESN2, SFTPB, SFTPC, SFTPD, SGPL1, SIRT1, SLC27A5, SLC29A1,
SLC29A2, SLC52A1, SLC52A2, SMPD2, SOCS3, SPP1, STAT3, TAGLN, TGFA, TGFB1, THOP1, TIMELESS, TIMP1, TLR2, TLR4, TNF, TNFRSF1A, TNFRSF1B, TNFRSF6B, TNFRSF8, TNFSF4, TP53, TRBV20OR9-2, TRPA1, TSLP,
TTF1, TXN, UCN3, VASP, VCAM1, VDR, VEGFA, VIP, WNT4, XPR1, XRCC1, ZC3H12A, ZFP36

Set: Pneumonitis
